# Glc3Man9GlcNAc2 oligosaccharide glucosidase activity

Organism: Arabidopsis thaliana
Source: Gene Ontology annotations
Aspect: molecular function
Evidence codes: IBA biological aspect of ancestor; IEA electronic annotation

Catalysis of the exohydrolysis of the non-reducing terminal glucose residue in the mannosyl-oligosaccharide Glc(3)Man(9)GlcNAc(2).

Genes annotated directly (2):
- AT1G24320 (Six-hairpin glycosidases superfamily protein): enables, IEA; IBA
- GCS1 (glucosidase 1): enables, IEA; IBA

Identifier: GO:0004573
Synonyms: mannosyl-oligosaccharide glucosidase (processing A-glucosidase I) activity; trimming glucosidase I
Parent terms: is a alpha-glucosidase activity
